Relations of Homo sapiens TTPA in curated interaction databases, through Pathway Commons

TTPA interacts with AGTRAP (IntAct/BioGRID) [PMID 32296183]; APOA5 (IntAct/BioGRID) [PMID 32296183]; APOC2 (IntAct/BioGRID) [PMID 32296183]; APP (BioGRID) [PMID 21832049]; ARFIP2 (IntAct/BioGRID) [PMID 32296183]; ARMC12 (IntAct/BioGRID) [PMID 32296183]; BIRC7 (IntAct/BioGRID) [PMID 32296183]; CISD2 (IntAct/BioGRID) [PMID 32296183]; CMTM4 (IntAct/BioGRID) [PMID 32296183]; CMTM5 (IntAct/BioGRID) [PMID 25416956, 32296183]; COQ3 (IntAct/BioGRID) [PMID 32296183]; CYSRT1 (IntAct/BioGRID) [PMID 32296183]; DGAT2L6 (IntAct/BioGRID) [PMID 32296183]; DHODH (IntAct/BioGRID) [PMID 32296183]; FADS6 (IntAct/BioGRID) [PMID 32296183]; FAM114A2 (IntAct/BioGRID) [PMID 32296183]; FAM25A (BioGRID) [PMID 32296183]; FAM25C (IntAct/BioGRID) [PMID 32296183]; FAM25G (BioGRID) [PMID 32296183]; FGF14 (IntAct/BioGRID) [PMID 32296183]; FKBP7 (IntAct/BioGRID) [PMID 32296183]; GOLGA2 (IntAct/BioGRID) [PMID 32296183]; HSD17B11 (IntAct/BioGRID) [PMID 32296183]; JOSD2 (IntAct/BioGRID) [PMID 32296183]; KRTAP10-7 (IntAct/BioGRID) [PMID 32296183].
TTPA interacts with KRTAP12-2 (IntAct/BioGRID) [PMID 32296183]; KRTAP12-3 (IntAct/BioGRID) [PMID 32296183]; KRTAP2-3 (BioGRID) [PMID 32296183]; KRTAP2-4 (IntAct/BioGRID) [PMID 32296183]; LEUTX (IntAct/BioGRID) [PMID 32296183]; MAL2 (IntAct/BioGRID) [PMID 32296183]; MGMT (BioGRID) [PMID 16226712]; MRM1 (IntAct/BioGRID) [PMID 32296183]; NBPF19 (BioGRID) [PMID 32296183]; NDUFA7 (IntAct/BioGRID) [PMID 32296183]; NOTCH2NLA (BioGRID) [PMID 32296183]; NOTCH2NLC (IntAct) [PMID 32296183]; PEX12 (IntAct/BioGRID) [PMID 32296183]; REEP2 (IntAct/BioGRID) [PMID 32296183]; RPRM (IntAct/BioGRID) [PMID 32296183]; SAR1A (IntAct/BioGRID) [PMID 32296183]; SCAMP1 (IntAct/BioGRID) [PMID 32296183]; SCAMP5 (IntAct/BioGRID) [PMID 32296183]; SDR16C5 (IntAct/BioGRID) [PMID 32296183]; SH3GLB1 (IntAct) [PMID 32814053]; SLC35E3 (IntAct/BioGRID) [PMID 32296183]; SYNGR3 (IntAct/BioGRID) [PMID 32296183]; THAP4 (IntAct/BioGRID) [PMID 32296183]; TPD52 (IntAct/BioGRID) [PMID 32296183].